Organism: Mus musculus
Source: miEAA, miRWalk GO mature

microRNAs (1):
mmu-miR-425-5p

microRNA set: GO0032451 demethylase activity
